MBOAT7
Homo sapiens, miEAA, NPInter mature

microRNAs (17):
- hsa-miR-490-3p
- hsa-miR-4272
- hsa-miR-196a-3p
- hsa-miR-505-3p
- hsa-miR-615-3p
- hsa-miR-136-3p
- hsa-miR-23a-3p
- hsa-miR-513a-3p
- hsa-miR-205-3p
- hsa-miR-1179
- hsa-miR-23b-3p
- hsa-miR-374a-3p
- hsa-miR-1304-5p
- hsa-miR-619-3p
- hsa-miR-130a-3p
- hsa-miR-181d-5p
- hsa-miR-1910-5p
